Transcription factor: ZNF528 (zinc finger protein 528)
Species: Homo sapiens
Database: ChEA3 tissue library, adipose
Content: genes co-expressed with the factor in samples of this tissue

Co-expressed genes (300):
ZNF510 SLC24A1 H2BC26 ZNF43 ZSCAN29 DELEC1 CH17-64J14.4 ZNF641 ZKSCAN1 PIGM SRBD1 RP11-315D16.2 CTD-2265D6.2 TMEM213 DOP1A METTL6 GOLGA2P5 LNX2 LYSMD3 STAG3L2 TUBD1 SETP5 GDPD1 CABP4 MTATP6P2
RP11-325P15.1 PPP1R26P4 MRPS21P1 AC004158.1 THAP12P2 ZSCAN2 OAZ3 LA16C-431H6.6 UBQLNL XK HPSE RP11-424C20.2 CRPPA AC006116.27 DCDC2 CEP85L NOM1 VSIG2 FSD1 PARD6G FAM86C2P FBXW11 PCDHGB2 SLC38A6 RBM33
SLC67A1-AS TSTD2 MRE11 TIGD2 HRK RP5-877J2.1 RCHY1 PLEKHG1 STUM ZFYVE16 ARHGAP10 SNAI3 AKAP19 UBIAD1 PEX13 MARK3 POGLUT1 STRN ABCA13 PIGA CH17-385C13.2 ERBIN CCDC127 CSTF1 RP11-705C15.2
NRF1 MTERF4 METTL8 KDM4A ARID2 GTF2IRD2 COG2 NPHP3 PDGFC DUSP11 MIDEAS CTC-281F24.3 CTD-3088G3.8 DHODH SCAF8 ATF1 XKR8 KIF2A WDR76 FOXF2 NXPE3 BACH2 NFE2L3 HDAC4 RP11-488C13.1
ZNF322 RP11-449H3.3 C2CD5 ZCCHC2 USP24 STOX2 ZNF778 RUFY3 NAA80 WDR48 AKAP11 B3GNT2 FAUP1 HIPK1 ZNF507 ACOT11 SECISBP2L MON2 NOL9 ZC3HAV1 CNOT1 TMEM154 SLC12A6 HELZ IPO8
MRPL48 PJA2 EXOC1 TSHZ1 DOK5 ZNF432 ZNF585A PATZ1 MFN1 SPTLC3 DNAL4 H2BC6 DHX33 NFAT5 NCBP1 ZNF234 ABHD5 SIRT1 MED23 PPIP5K1 APC RB1 CEP104 ZNF721 TNNT1
NCF1 UBXN7 PLPPR2 CUL9 CNTRL ASAP2 ATP7A CSPG4P12 ZNF28 CD302 CUL3 WDR33 NBPF12 LRIG2 CASK RALGPS1 ARFIP1 ZNF654 SANBR REC8 NKAP TMC2 SCYL2 NR3C2 WDR35
ZNF551 SNX29 PM20D2 USP15 ACADL RBSN SIK3 NPTXR CEP295 SOS2 SLC35D4 ADAMTS5 GCNT2 VENTX RP11-226E21.4 WASHC5 GPD2 ZNF391 NEU3 ZMYM2 RNF6 PARP4 R3HCC1L LAGE3 PARP11
NR2C2 TRIM13 HOOK3 LTN1 IQGAP2 ZFP91-CNTF CAPRIN2 RPRD2 ITGA8 FGFR1OP2 ZBTB37 HIVEP2 DDHD1 SUPT16HP1 ZNF8 MYSM1 LLPH WFDC11 ZBTB25 ETV6 ANKRD44 VTI1A ZNF813 HEXIM1 CALM2P2
ZNF252P STK4 ATP6V1B2 C2orf68 SMC5 NLRP12 H3C15 H3C14 CBLB PXK ZNF14 MMRN1 ZNF845 NSMAF Z97634.3 SCLY TRPC1 TLR4 CTSV TRAPPC8 GPBAR1 RAD51D DNAJB14 USP9X TERF1
NRIP1 ZNF438 ST8SIA1 SPDYE6 PLCL2 DNAH1 FLCN ATP11B ZNF621 ZNF841 CHD7 GK5 PDS5B SCAF11 ZNF736 FAM199X PARP12 FER RIF1 GTF3C2 SLC8B1 SENP5 DNAJB5P1 CTD-2245F17.3 TMC1
RP11-212P7.1 AMFR INAFM1 SPATA31C1 TTC13 RAG1 RP11-608O8.2 AC004980.7 GALNS BIN2 UBE4B SHLD2P2 RP11-490H24.5 RBBP4P1 STK3 XRN1 TMED4 TASOR FAM177A1 GDF7 CTC-329H14.1 TOX4P1 GLRX3P2 RP11-411B6.6 MRRF
